Organism: Homo sapiens
Source: miEAA, miRWalk GO mature

microRNAs (102):
hsa-let-7a-5p, hsa-let-7b-5p, hsa-let-7d-5p, hsa-let-7e-5p, hsa-let-7g-5p, hsa-miR-1-3p, hsa-miR-100-5p, hsa-miR-103a-3p, hsa-miR-106b-5p, hsa-miR-10a-5p, hsa-miR-10b-5p, hsa-miR-122-5p, hsa-miR-124-3p, hsa-miR-125a-5p, hsa-miR-125b-5p, hsa-miR-1260b, hsa-miR-1301-3p, hsa-miR-130b-3p, hsa-miR-132-3p, hsa-miR-133a-3p, hsa-miR-138-5p, hsa-miR-141-3p, hsa-miR-143-3p, hsa-miR-145-5p, hsa-miR-146a-5p,
hsa-miR-148b-3p, hsa-miR-155-5p, hsa-miR-16-5p, hsa-miR-17-5p, hsa-miR-181a-5p, hsa-miR-181b-5p, hsa-miR-181d-5p, hsa-miR-186-5p, hsa-miR-18a-3p, hsa-miR-18a-5p, hsa-miR-18b-5p, hsa-miR-191-5p, hsa-miR-192-5p, hsa-miR-193b-3p, hsa-miR-196b-5p, hsa-miR-197-3p, hsa-miR-19a-3p, hsa-miR-19b-1-5p, hsa-miR-200b-3p, hsa-miR-200c-3p, hsa-miR-204-5p, hsa-miR-205-5p, hsa-miR-20a-5p, hsa-miR-21-5p, hsa-miR-215-5p,
hsa-miR-218-5p, hsa-miR-221-3p, hsa-miR-222-3p, hsa-miR-26a-5p, hsa-miR-26b-3p, hsa-miR-26b-5p, hsa-miR-296-3p, hsa-miR-29a-3p, hsa-miR-29b-3p, hsa-miR-29c-3p, hsa-miR-301a-3p, hsa-miR-30a-3p, hsa-miR-30a-5p, hsa-miR-30b-5p, hsa-miR-30c-2-3p, hsa-miR-30c-5p, hsa-miR-30e-3p, hsa-miR-320a-3p, hsa-miR-324-5p, hsa-miR-335-5p, hsa-miR-339-5p, hsa-miR-34a-5p, hsa-miR-375-3p, hsa-miR-377-3p, hsa-miR-378a-3p,
hsa-miR-3928-3p, hsa-miR-421, hsa-miR-423-5p, hsa-miR-424-3p, hsa-miR-425-5p, hsa-miR-454-3p, hsa-miR-455-3p, hsa-miR-484, hsa-miR-500a-3p, hsa-miR-503-5p, hsa-miR-596, hsa-miR-615-3p, hsa-miR-663a, hsa-miR-671-5p, hsa-miR-7-5p, hsa-miR-744-5p, hsa-miR-760, hsa-miR-769-3p, hsa-miR-874-3p, hsa-miR-877-3p, hsa-miR-9-5p, hsa-miR-92a-3p, hsa-miR-93-3p, hsa-miR-93-5p, hsa-miR-96-5p,
hsa-miR-98-5p, hsa-miR-99a-5p

microRNA set: GO0031012 extracellular matrix
